CENPO (Homo sapiens): relations recorded in curated interaction databases

CENPO interacts with ARL5B (IntAct/BioGRID) [PMID 26186194, 28514442]; ATP2B1 (IntAct/BioGRID) [PMID 26496610]; CENPA (BioGRID) [PMID 15009096]; CENPC (IntAct/BioGRID) [PMID 26496610]; CENPH (IntAct/BioGRID) [PMID 16622420, 26496610]; CENPI (IntAct/BioGRID) [PMID 16622420, 26496610]; CENPK (IntAct/BioGRID) [PMID 26496610]; CENPM (IntAct/BioGRID) [PMID 16622419, 26496610]; CENPN (IntAct/BioGRID) [PMID 16622419, 16622420, 26496610]; CENPP (IntAct/BioGRID) [PMID 16622420, 25416956, 26186194, 26496610, 28514442, 32296183 and 1 more]; CENPQ (IntAct/BioGRID) [PMID 16622420, 26186194, 26496610, 28514442, 33961781]; CENPS (IntAct/BioGRID) [PMID 26496610]; CENPT (IntAct/BioGRID) [PMID 26496610]; CENPU (IntAct/BioGRID) [PMID 16622419, 16622420, 26186194, 26496610, 28514442, 33961781]; CENPX (IntAct/BioGRID) [PMID 26496610]; CEP170P1 (IntAct/BioGRID) [PMID 10688190, 16189514, 19447967, 25416956]; DCDC2 (IntAct/BioGRID) [PMID 32296183]; DGCR8 (IntAct/BioGRID) [PMID 28514442]; E2F4 (BIND) [PMID 11799066]; ERI3 (BioGRID) [PMID 19447967]; FGFBP1 (BioGRID) [PMID 33961781]; FOS (IntAct/BioGRID) [PMID 25416956, 25609649]; FOSB (IntAct/BioGRID) [PMID 32296183]; H1-2 (BioGRID) [PMID 33961781]; HNF1A (BIND) [PMID 14988562].
CENPO interacts with HNF4A (BIND) [PMID 14988562]; ITGB3BP (IntAct/BioGRID) [PMID 16622420, 26186194, 26496610, 28514442, 33961781]; KNL1 (BioGRID) [PMID 16622420]; MFHAS1 (IntAct/BioGRID) [PMID 26496610]; MOV10 (BioGRID) [PMID 22658674]; MTFR1 (IntAct/BioGRID) [PMID 26186194, 28514442]; NECAB2 (IntAct/BioGRID/HPRD) [PMID 16189514, 25416956]; NMRAL1 (BioGRID) [PMID 31796584]; NXF1 (BioGRID) [PMID 22658674]; PABPN1 (IntAct/BioGRID) [PMID 26496610]; PEX19 (BioGRID) [PMID 33961781]; PLXNB1 (IntAct/BioGRID) [PMID 26496610]; RNF40 (IntAct) [PMID 10688190, 19447967]; RPL28 (BioGRID) [PMID 33961781]; RPL4 (BioGRID) [PMID 33961781]; S100A2 (BioGRID) [PMID 33961781]; SEC22B (IntAct/BioGRID) [PMID 26496610]; SGMS2 (IntAct/BioGRID) [PMID 26496610]; SLC39A10 (IntAct/BioGRID) [PMID 26496610]; SRSF4 (BioGRID) [PMID 33961781]; STK3 (IntAct/BioGRID) [PMID 26496610]; TRIM25 (BioGRID) [PMID 29117863]; WDR4 (BioGRID) [PMID 33961781].
CENPO is in a complex with BMI1 (CORUM) [PMID 15009096]; CBX3 (CORUM) [PMID 15009096]; CBX8 (CORUM) [PMID 15009096]; CENPA (CORUM) [PMID 15009096]; CENPB (CORUM) [PMID 15009096]; CENPC (IntAct/CORUM) [PMID 14681455, 15009096, 16622419, 18007590, 18097444, 36085283]; CENPH (IntAct/CORUM) [PMID 14681455, 15009096, 16622419, 16622420, 18007590, 18097444 and 1 more]; CENPI (IntAct/CORUM) [PMID 14681455, 15009096, 16622420, 18007590, 18097444, 36085283]; CENPK (IntAct/CORUM) [PMID 14681455, 15009096, 16622419, 16622420, 18007590, 18097444 and 1 more]; CENPL (IntAct/CORUM) [PMID 14681455, 15009096, 16622419, 16622420, 18007590, 18097444 and 1 more]; CENPM (IntAct/CORUM) [PMID 14681455, 15009096, 16622419, 16622420, 18007590, 18097444 and 1 more]; CENPN (IntAct/CORUM) [PMID 14681455, 16622419, 16622420, 18007590, 18097444, 36085283]; CENPP (IntAct/CORUM) [PMID 14681455, 16622419, 16622420, 18007590, 18097444, 36085283]; CENPQ (IntAct/CORUM) [PMID 14681455, 16622419, 16622420, 18007590, 18097444, 36085283]; CENPS (IntAct/CORUM) [PMID 14681455, 16622419, 18007590, 18097444, 36085283]; CENPT (IntAct/CORUM) [PMID 14681455, 16622419, 18007590, 18097444, 36085283]; CENPU (IntAct/CORUM) [PMID 14681455, 15009096, 16622419, 16622420, 18007590, 18097444 and 1 more]; CENPW (IntAct) [PMID 14681455, 18007590, 18097444, 36085283]; CENPX (IntAct) [PMID 14681455, 18007590, 18097444, 36085283]; COBLL1 (CORUM) [PMID 15009096]; CUL4A (CORUM) [PMID 15009096]; DDB1 (CORUM) [PMID 15009096]; DHX38 (CORUM) [PMID 15009096]; FBL (CORUM) [PMID 15009096]; HSPA5 (CORUM) [PMID 15009096].
CENPO is in a complex with HSPA8 (CORUM) [PMID 15009096]; ITGB3BP (IntAct/CORUM) [PMID 14681455, 16622419, 16622420, 18007590, 18097444, 36085283]; KIF23 (CORUM) [PMID 15009096]; NUP93 (CORUM) [PMID 15009096]; PLPPR3 (CORUM) [PMID 15009096]; RACGAP1 (CORUM) [PMID 15009096]; RING1 (CORUM) [PMID 15009096]; RNF2 (CORUM) [PMID 15009096]; RSF1 (CORUM) [PMID 15009096]; SHCBP1 (CORUM) [PMID 15009096]; SMARCA5 (CORUM) [PMID 15009096]; SRRT (CORUM) [PMID 15009096]; SSRP1 (CORUM) [PMID 15009096]; SUPT16H (CORUM) [PMID 15009096]; VIRMA (CORUM) [PMID 15009096]; WDR11 (CORUM) [PMID 15009096]; WTAP (CORUM) [PMID 15009096]; ZC3H13 (CORUM) [PMID 15009096]; ZFP91 (CORUM) [PMID 15009096].